# EFR3A

Organism: Homo sapiens
Source: miEAA, NPInter mature

microRNAs (87):
hsa-miR-3529-5p, hsa-miR-195-3p, hsa-miR-3139, hsa-miR-190a-5p, hsa-miR-551b-3p, hsa-miR-32-3p, hsa-miR-3157-5p, hsa-miR-489-3p, hsa-miR-570-3p, hsa-miR-367-3p, hsa-miR-3130-3p, hsa-miR-544a, hsa-miR-485-3p, hsa-miR-338-3p, hsa-miR-105-3p, hsa-miR-92b-3p, hsa-miR-4299, hsa-miR-125a-3p, hsa-miR-320c, hsa-miR-3681-3p, hsa-miR-376b-3p, hsa-miR-218-1-3p, hsa-miR-376a-3p, hsa-miR-3065-3p, hsa-miR-300,
hsa-miR-18b-3p, hsa-miR-548l, hsa-miR-6835-3p, hsa-miR-505-3p, hsa-miR-513c-5p, hsa-miR-320b, hsa-miR-92a-1-5p, hsa-miR-18a-3p, hsa-miR-362-3p, hsa-miR-4282, hsa-miR-223-3p, hsa-miR-4261, hsa-miR-514b-3p, hsa-miR-190b-5p, hsa-miR-500b-5p, hsa-miR-421, hsa-miR-216a-3p, hsa-miR-655-3p, hsa-miR-19a-3p, hsa-miR-30c-2-3p, hsa-miR-135b-3p, hsa-miR-552-3p, hsa-miR-543, hsa-miR-25-3p, hsa-miR-3163,
hsa-miR-19b-1-5p, hsa-miR-1272, hsa-miR-382-5p, hsa-miR-135a-5p, hsa-miR-1283, hsa-miR-1909-3p, hsa-miR-381-3p, hsa-miR-944, hsa-miR-30c-1-3p, hsa-miR-26b-3p, hsa-miR-26a-2-3p, hsa-miR-19b-2-5p, hsa-miR-27b-3p, hsa-miR-374c-5p, hsa-miR-363-3p, hsa-miR-16-2-3p, hsa-miR-1322, hsa-miR-151a-3p, hsa-miR-2053, hsa-miR-587, hsa-miR-656-3p, hsa-miR-31-5p, hsa-miR-4325, hsa-miR-126-3p, hsa-miR-337-3p,
hsa-miR-320a-3p, hsa-miR-513a-3p, hsa-miR-3185, hsa-miR-575, hsa-miR-27a-3p, hsa-miR-511-5p, hsa-miR-29c-3p, hsa-miR-128-3p, hsa-miR-548b-3p, hsa-miR-562, hsa-miR-29b-2-5p, hsa-miR-129-2-3p
